Organism: Homo sapiens
Source: DisGeNET, all sources
Class: Disease or Syndrome

Score 0.3 or more (2):
- IFNG (interferon gamma)
- IL10 (interleukin 10)

Score below 0.1, mostly text-mined (7):
- CRP (C-reactive protein)
- HMGB1 (high mobility group box 1)
- SERPINE1 (serpin family E member 1)
- PLAU (plasminogen activator, urokinase)
- PLA2G15 (phospholipase A2 group XV)
- ACSS2 (acyl-CoA synthetase short chain family member 2)
- ACCS (1-aminocyclopropane-1-carboxylate synthase homolog (inactive))

Disease: Ruptured Appendicitis
UMLS: C0854119
